Gene list: imaginal disc morphogenesis (GO:0007560)
Species: Drosophila melanogaster
Database: FlyEnrichr library GO Biological Process 2018
Set type: genes annotated to a Gene Ontology biological process

Genes (76):
aos, arm, ato, Axn, B-H1, B-H2, bab1, bab2, babo, bi, brk, cbt, chic, Cks30A, dac, Dad, dally, dap, disco-r, dlg1, dlt, dpp, EcR, Egfr, ewg,
ey, eya, fog, fzr, Grasp65, gus, hep, hh, hop, hyd, ImpE1, ImpE2, ImpE3, jar, l(2)gd1, l(2)gl, lbe, lbl, LIMK1, Mad, Mbs, Mmp1, Mmp2, mthl1, N,
Nrg, opa, Pkn, pnt, ptc, puc, pygo, Raf, Ras85D, Rca1, rux, scaf, scrib, smo, so, sqa, Stat92E, stg, Tap42, Timp, tkv, upd1, vg, wg, wge,
zip
